# positive regulation by host of viral process (GO:0044794)

Organism: Mus musculus
Source: miEAA, GO Annotations indirect mature

microRNAs (24):
mmu-miR-324-3p, mmu-miR-136-5p, mmu-miR-297a-5p, mmu-miR-125a-5p, mmu-miR-29b-3p, mmu-miR-190a-5p, mmu-miR-1896, mmu-miR-29c-3p, mmu-miR-7a-2-3p, mmu-miR-9-5p, mmu-miR-146a-5p, mmu-miR-1843b-5p, mmu-miR-335-3p, mmu-miR-15a-5p, mmu-miR-301b-3p, mmu-miR-29a-3p, mmu-miR-3064-5p, mmu-miR-30e-5p, mmu-miR-3085-3p, mmu-miR-129-2-3p, mmu-miR-129-1-3p, mmu-miR-7a-1-3p, mmu-miR-212-5p, mmu-miR-541-5p
